Organism: Sus scrofa
Source: Gene Ontology annotations
Aspect: molecular function
Evidence codes: IBA biological aspect of ancestor; IEA electronic annotation; ISS sequence or structural similarity

Genes annotated directly (8):
- ALOX15 (arachidonate 15-lipoxygenase): enables, IEA; ISS
- CGAS (cyclic GMP-AMP synthase): enables, ISS; IEA
- GSDMD (gasdermin D): enables, IBA; IEA
- KCNJ2 (potassium inwardly rectifying channel subfamily J member 2): enables, ISS; IEA
- KCNQ1 (potassium voltage-gated channel subfamily Q member 1): enables, ISS; IEA
- MAPKAP1 (MAPK associated protein 1): enables, IBA; IEA
- PLEKHA4 (pleckstrin homology domain containing A4): enables, IBA; IEA
- VIL1 (villin 1): enables, IBA; IEA; ISS

Genes annotated directly: enables, IBA (20):
- AVIL (advillin)
- FCHSD1 (FCH and double SH3 domains 1)
- LOC100627175 (GRAM domain containing 2-like)
- GSN (gelsolin)
- GRAMD2A (GRAM domain containing 2A)
- FRMPD4 (FERM and PDZ domain containing 4)
- CAPG (capping actin protein, gelsolin like)
- FCHSD2 (FCH and double SH3 domains 2)
- VILL (villin like)
- LOC100151870 (gasdermin-C)
- GSDMA (gasdermin A)
- GSDMB (gasdermin B)
- SESTD1 (SEC14 and spectrin domain containing 1)
- SCIN (scinderin)
- A0A287AA37
- SNAP91 (synaptosome associated protein 91)
- LOC102165484 (gasdermin-A)
- SVIL (supervillin)
- EXOC1 (exocyst complex component 1)
- FLII (FLII actin remodeling protein)

Genes annotated directly: enables, IEA (28):
KCNJ1 RAG2 TULP1 FZD7 EXOC7 TWF2 PHLDA3 PLCD1 RS1 LDLRAP1 AMER1 DNM2 SDCBP2 DNM1 HIP1R SNX21 SNX20 SNX18 AMER2 SYT5 PLCZ1 COMMD1 MYO1G GSDME MARK1
PLA2G4E SYT9 OBSCN

GO term: phosphatidylinositol-4,5-bisphosphate binding
Binding to phosphatidylinositol-4,5-bisphosphate, a derivative of phosphatidylinositol in which the inositol ring is phosphorylated at the 4' and 5' positions.
Identifier: GO:0005546
Synonyms: 1-phosphatidyl-1D-myo-inositol 4,5-bisphosphate binding; phosphatidylinositol 4,5-bisphosphate binding; PtdIns(4,5)P2 binding
Parent terms: is a phosphatidylinositol phosphate binding; is a phosphatidylinositol bisphosphate binding
